# positive regulation of mRNA splicing, via spliceosome

Organism: Sus scrofa
Source: Gene Ontology annotations
Aspect: biological process
Evidence codes: IEA electronic annotation

Any process that activates or increases the rate or extent of mRNA splicing via a spliceosomal mechanism.

Genes annotated directly: involved in, IEA (6):
THRAP3, NUP98, RPS6KB1, SNW1, PRDX6, NCBP1

Identifier: GO:0048026
Synonyms: positive regulation of nuclear mRNA splicing, via spliceosome; up regulation of nuclear mRNA splicing, via spliceosome; up-regulation of nuclear mRNA splicing, via spliceosome; upregulation of nuclear mRNA splicing, via spliceosome
Parent terms: is a positive regulation of RNA splicing; is a regulation of mRNA splicing, via spliceosome; is a positive regulation of mRNA processing
Regulates: positively regulates mRNA splicing, via spliceosome
